Phenotype: Childhood-onset short-trunk short stature
Species: Homo sapiens
Database: Human Phenotype Ontology gene annotations
Description: A type of disproportionate short stature characterized by a short trunk but a average-sized limbs with onset in childhood.
Identifier: HP:0008922
Synonyms: Disproportionate short-trunk short stature, identifiable in childhood; Short-trunk dwarfism identifiable during childhood
Parent terms: is a Disproportionate short-trunk short stature

Genes with this phenotype in their diseases (1):
- TRPV4 (transient receptor potential cation channel subfamily V member 4): autosomal dominant brachyolmia (OMIM:113500, 10/10)
